Organism: Sus scrofa
Source: miEAA, miRBase Chromosomes mature

microRNAs (30):
ssc-miR-193a-5p, ssc-miR-9828-3p, ssc-miR-196a, ssc-miR-365-3p, ssc-miR-195, ssc-miR-212, ssc-miR-324, ssc-miR-10a-5p, ssc-miR-9784-5p, ssc-miR-423-5p, ssc-miR-21-3p, ssc-miR-451, ssc-miR-365-5p, ssc-miR-744, ssc-miR-21-5p, ssc-miR-132, ssc-miR-10a-3p, ssc-miR-454, ssc-miR-9788-3p, ssc-miR-338, ssc-miR-497, ssc-miR-193a-3p, ssc-miR-142-5p, ssc-miR-423-3p, ssc-miR-9853-5p,
ssc-miR-142-3p, ssc-miR-152, ssc-miR-378, ssc-miR-6516, ssc-miR-144

microRNA set: Chromosome 12
